Organism: Canis lupus familiaris
Source: Gene Ontology annotations
Aspect: biological process
Evidence codes: IBA biological aspect of ancestor; IEA electronic annotation

Genes annotated directly (2):
- DUSP22 (dual specificity phosphatase 22): involved in, IBA
- GADD45A (growth arrest and DNA damage inducible alpha): involved in, IBA

Genes annotated directly: involved in, IEA (51):
AXIN1, BIRC7, CCL19, CCL21, CD27, DAB2IP, DKK1, DVL2, EDAR, EDN1, EPHA4, ERBB3, ERN1, ERN2, F2RL1, FGF19, FZD10, HIPK2, HMGB1, HRAS, LTBR, MAP3K10, MAP3K11, MAP3K5, MAP4K2,
MAPK8IP1, MAPKBP1, MBIP, MFHAS1, MINK1, MYOC, NR2C2, NRK, PTK2B, PYCARD, RIPK1, RNF13, SERPINF2, SLAMF1, TAOK2, TLR3, TLR9, TNF, TNFRSF11A, TNFRSF19, TRAF4, TRPV4, WNT16, WNT5A, WNT7B,
ZNF622

Genes annotated directly: involved in, IBA; IEA (7):
- SH3RF2 (SH3 domain containing ring finger 2)
- SH3RF1 (SH3 domain containing ring finger 1)
- WNT7A (Wnt family member 7A)
- TPD52L1 (TPD52 like 1)
- UNC5CL (unc-5 family C-terminal like)
- SH3RF3 (SH3 domain containing ring finger 3)
- RASSF2 (Ras association domain family member 2)

GO term: positive regulation of JNK cascade
Any process that activates or increases the frequency, rate or extent of signal transduction mediated by the JNK cascade.
Identifier: GO:0046330
Synonyms: up regulation of JNK cascade; up-regulation of JNK cascade; upregulation of JNK cascade
Parent terms: is a positive regulation of MAPK cascade; is a regulation of JNK cascade
Regulates: positively regulates JNK cascade
